Organism: Homo sapiens
Source: Harmonizome dataset GO Biological Process Annotations 2015
Set type: biological process

Genes (7):
- AGMAT (agmatinase (putative))
- AMD1 (adenosylmethionine decarboxylase 1)
- DHPS (deoxyhypusine synthase)
- PAOX (polyamine oxidase)
- SAT1 (spermidine/spermine N1-acetyltransferase 1)
- SAT2 (spermidine/spermine N1-acetyltransferase family member 2)
- SRM (spermidine synthase)

Gene list: spermidine metabolic process
The chemical reactions and pathways involving spermidine, N-(3-aminopropyl)-1,4-diaminobutane. (Gene Ontology, GO_0008216)
Link: http://amigo.geneontology.org/amigo/term/GO:0008216
